Organism: Homo sapiens
Source: ChEA3 tissue library, all tissues
Content: genes co-expressed with the factor in samples of this tissue

Co-expressed genes (300):
PTTG2 RP11-112J1.3 HSCB RP1-169K13.3 RP11-310N16.1 CNDP1 RAB40AL HNRNPA1P38 DYNLL1P3 RP11-137J7.3 HAMP RPL21P40 HERC2P7 C9orf85 U2AF1 C8orf76 KREMEN1 DYNC1I2P1 PDE6C GPHN RP11-524C21.1 AC129492.1 INTS11 SYT9 RP11-805F19.4
RP11-371E8.4 RP11-386M24.4 RP11-367E12.4 RP11-481K16.2 IQCH EMC3-AS1 ARL6IP1P3 LIN52 CTD-2021A8.3 NTNG2 RP11-166J22.1 FCF1 NOP56P1 ILDR1 LMX1A ELMOD3 GPR157 CD82 CNTN6 SPC25 RPSAP24 F2RL2 GSTCD USP46 NLGN4Y
RP4-613B23.5 ADH5P4 FUNDC2P2 ZNF804B ZC3H11B MIOX CNPY1 TOP3BP1 ZNF677 ZNF431 SLC10A5 WDR76 OLA1P2 UBE2T AS3MT ZNF559-ZNF177 ZNF492 SPOP DPH6 RP11-382J24.2 FANCD2 EEF1A1P34 TMSB15B PDE12 PEX26
RP11-234A1.1 RAB6D SUGT1P2 FANCB LGI1 DGKZ COMMD4 TMEM117 RP5-1000K24.2 SLC35F5 CARM1LP FAM221A TCEAL6 RP11-208P4.1 TNFRSF11A KIF6 CHURC1-FNTB ST20-MTHFS MIR1915HG NPFFR1 CACYBPP2 RP11-428G5.7 RP11-458I7.1 RPL6P30 PTMA
RP11-697E2.12 TMEM150B RP11-114G11.3 DNAH8 IFT20 WNT9B KLF2P2 KLHL25 SNRNP25 CDKL5 IMMP1L TMEM145 RPS11P7 DHX35 RP1-296G17.3 GDPD2 C12orf60 NDUFAF1 HOXD9 CENPVL1 RP11-141O19.1 TATDN1 C1orf174 TOX RGSL1
RSKR DMBX1 HYPK RP11-402K9.1 RP13-130D24.1 FAM110D SNRPB2 ABHD1 SULT1C2 DDC RP11-490K7.1 RP11-266I3.1 NOX5 ASRGL1 ZNF22 TCF23 TMSB15A ZBTB25 RAD51AP1 RPS6KA5 LRTOMT MATN1 PCLAF RDH16 RP11-583F2.1
BTF3P4 GLB1L3 FER1L5 ICOSLG RP3-499B10.3 CCDC27 RIT2 FAAP24 ZNF713 ANP32BP1 RPL13P12 PRRG4 SPIRE2 IFT22 TAF7L PRR19 EPHA10 CMB9-22P13.1 HERC2P8 SH3BP2 RILPL1 S100PBP DMRT1 KLHL23 ODAPH
KLHL27 RP11-248J23.5 CTB-79E8.3 EFCAB12 ZNF586 NDN SLC51A CNTNAP3 C5AR2 CCDC150 BMPR1A USHBP1 TMEM191C RP11-133K1.1 RP11-270M14.1 RPL21P5 EEF1A1P28 FAM24B C4orf36 PET100 CEP128 SHH OTX2 RP11-52B19.10 BNIP3P28
C1orf52 TARM1 WDR73 RP11-10G12.2 HERC2P5 RP11-597A11.4 ZNF273 TSLIG3C TMEM132C POU3F4 ACBD7 NDUFB1 CRYBB2P1 AC013474.4 RP11-480I12.9 E2F3P2 FBXO48 SLC44A3-AS1 STPG2 CHRNA5 STXBP4 HSD17B7 NMNAT1 CHEK2 GPALPP1
CHRNB4 XRCC1 BMPR2 AL354828.2 KCNG4 RP11-2I17.1 C6orf141 IQCK ZNRF3 EFCAB11 RP4-673D20.3 AKAP10 ZBTB8A ZNF674 RP11-286N22.8 GALR1 CENPK TUBG1P ING5 OLA1P3 CRPPA HCAR1 AL354828.1 PPP5D1P ZNF793
ANGEL2 KCNA7 FREM1 EAPP ATPAF1 C2orf92 CSPG4P12 ZDHHC24 OPHN1 NKX3-2 GEMIN6 CLCN2 AP4S1 RNF222 ZNF554 AKAP13 SNRNP40 PCDH11Y NME1-NME2 C15orf40 CENPQ ZNF366 RP11-1217F2.9 GTF2IRD1 KB-1980E6.2
ORC4 ELF2 RP11-51F16.8 FKRP SPACA6 ZNF556 DIPK2A SNRPC ABCC6P1 ACOT9 LRRC57 MGC2752 AP003068.18 NUF2 TIRAP KPNA5 SPRING1 MISO1 RP11-531F16.3 KCTD6 CMC2 RP11-804M7.1 TRIM72 CCDC125 ZNF8

Transcription factor: ZNF765 (zinc finger protein 765)
